Organism: Mus musculus
Source: miEAA, GO Annotations mature

microRNAs (2):
mmu-miR-205-5p, mmu-miR-29b-3p

microRNA set: regulation of aorta morphogenesis (GO:1903847)
